GO term: methyltransferase complex
Species: Homo sapiens
Database: Gene Ontology annotations
Description: A protein complex that possesses methyltransferase activity.
Identifier: GO:0034708
Parent terms: is a transferase complex; part of intracellular anatomical structure
Child terms with annotated genes: methylosome (14); histone methyltransferase complex (74); eRF1 methyltransferase complex (1); RNA N6-methyladenosine methyltransferase complex (11); tRNA methyltransferase complex (15); mRNA cap methyltransferase RNMT:RAMAC complex (2)
Aspect: cellular component
Evidence codes: IMP mutant phenotype; IPI physical interaction

Genes annotated directly (8):
- METTL15 (methyltransferase 15, mitochondrial 12S rRNA N4-cytidine): part of, IPI PMID:38291322
- RAMAC (RNA guanine-7 methyltransferase activating subunit): part of, IPI PMID:27422871
- RBFA (ribosome binding factor A): part of, IPI PMID:38291322
- RIOK1 (RIO kinase 1): part of, IMP PMID:21081503
- RNMT (RNA guanine-7 methyltransferase): part of, IPI PMID:27422871
- THUMPD2 (THUMP domain 2 tRNA and snRNA guanosine methyltransferase): part of, IPI PMID:34948388
- TRMT11 (tRNA methyltransferase 11): part of, IPI PMID:34948388
- TRMT112 (tRNA methyltransferase activator subunit 11-2): part of, IPI PMID:34948388

Further genes annotated to more specific terms (107):
RBM15B, SNRPF, SARS1, VIRMA, TAF6, UTY, TEX10, THUMPD3, METTL1, SNRPD1, DPY30, WDR77, HDAC9, PRMT5, EPOP, KANSL1, CLNS1A, LAS1L, WDR5, PRMT1, SETD1A, MCRS1, RUVBL2, E2F6, WTAP,
CBX5, NCOA6, ZC3H13, TAF1, METTL6, HCFC2, PRPF31, SNRPG, BOD1, DYDC2, BUD23, MTF2, KMT2C, HCFC1, TRMT61A, INO80C, EED, JARID2, WDR4, RBBP4, RBM15, LCOR, KAT8, KDM1A, AEBP2,
SNRPD3, PHF20, RNF2, ERH, KDM6A, TRIM37, SETD1B, PRDM4, METTL4, KMT2A, HDAC2, SIRT1, KMT2D, MEN1, PHF19, WDR82, METTL14, PAXIP1, PHF1, ZNF335, ASH2L, EZH2, MGA, SNRPB, KMT2B,
TRMT6, EZH1, MAX, RBBP5, RUVBL1, BOD1L1, RCOR1, KDM6B, TRMT61B, ALKBH8, CXXC1, SNRPD2, DYDC1, SNRPE, RBBP7, PAGR1, METTL5, SUZ12, TRMT10C, METTL3, HSD17B10, HEMK2, TAF9, TAF7, DNMT3L,
CBLL1, CHD8, COPRS, BACC1, PELP1, SENP3, TAF4
